# CIC

Organism: Homo sapiens
Source: miEAA, miRTarBase mature

microRNAs (13):
- hsa-miR-5589-3p
- hsa-miR-18a-3p
- hsa-miR-25-3p
- hsa-miR-367-3p
- hsa-miR-4638-5p
- hsa-miR-615-3p
- hsa-miR-32-5p
- hsa-miR-92a-3p
- hsa-miR-1307-3p
- hsa-miR-92b-3p
- hsa-miR-363-3p
- hsa-miR-6815-3p
- hsa-miR-193b-3p
